Gene set: intrinsic component of endoplasmic reticulum membrane
Species: Homo sapiens
Database: Harmonizome dataset COMPARTMENTS Text-mining Protein Localization Evidence Scores
Description: The component of the endoplasmic reticulum membrane consisting of gene products and protein complexes that have some covalently attached part (e.g. peptide sequence or GPI anchor), which spans or is embedded in one or both leaflets of the membrane. (Gene Ontology, GO_0031227)
Set type: cellular component
Association: protein-cellular component associations from automated text-mining of biomedical literature
Measurement: association by text-mining

Genes (86):
- HLA-B (major histocompatibility complex, class I, B)
- TAPBP (TAP binding protein)
- PIGT (phosphatidylinositol glycan anchor biosynthesis class T)
- GPAA1 (glycosylphosphatidylinositol anchor attachment 1)
- INSIG1 (insulin induced gene 1)
- INSIG2 (insulin induced gene 2)
- CALR (calreticulin)
- TAP2 (transporter 2, ATP binding cassette subfamily B member)
- HLA-A (major histocompatibility complex, class I, A)
- B2M (beta-2-microglobulin)
- HLA-E (major histocompatibility complex, class I, E)
- CANX (calnexin)
- ERLIN2 (ER lipid raft associated 2)
- AMFR (autocrine motility factor receptor)
- TMUB1 (transmembrane and ubiquitin like domain containing 1)
- DNAJC12 (DnaJ heat shock protein family (Hsp40) member C12)
- SEC61A1 (SEC61 translocon subunit alpha 1)
- CLP1 (cleavage factor polyribonucleotide kinase subunit 1)
- HLA-C (major histocompatibility complex, class I, C)
- PIGK (phosphatidylinositol glycan anchor biosynthesis class K)
- HMGCR (3-hydroxy-3-methylglutaryl-CoA reductase)
- ORM2 (orosomucoid 2)
- ARL6IP1 (ARL6 interacting reticulophagy regulator 1)
- TAPBPL (TAP binding protein like)
- ICMT (isoprenylcysteine carboxyl methyltransferase)
- VCP (valosin containing protein)
- REEP5 (receptor accessory protein 5)
- TRAM1 (translocation associated membrane protein 1)
- SNRPA1 (small nuclear ribonucleoprotein polypeptide A')
- RNF139 (ring finger protein 139)
- LCMT1 (leucine carboxyl methyltransferase 1)
- PIGL (phosphatidylinositol glycan anchor biosynthesis class L)
- SCAP (SREBF chaperone)
- CERT1 (ceramide transporter 1)
- PDIA3 (protein disulfide isomerase family A member 3)
- PBX2 (PBX homeobox 2)
- BCAP31 (B cell receptor associated protein 31)
- REXO1L1P (REXO1 like 1, pseudogene)
- KLRC1 (killer cell lectin like receptor C1)
- REEP1 (receptor accessory protein 1)
- SCD (stearoyl-CoA desaturase)
- HYOU1 (hypoxia up-regulated 1)
- KLRD1 (killer cell lectin like receptor D1)
- GET1 (guided entry of tail-anchored proteins factor 1)
- OSBP (oxysterol binding protein)
- KLRC2 (killer cell lectin like receptor C2)
- SYVN1 (synoviolin 1)
- NHS (NHS actin remodeling regulator)
- ABCB9 (ATP binding cassette subfamily B member 9)
- CD48 (CD48 molecule)
- RCE1 (Ras converting CAAX endopeptidase 1)
- PITPNM1 (phosphatidylinositol transfer protein membrane associated 1)
- CD4 (CD4 molecule)
- DNAJB9 (DnaJ heat shock protein family (Hsp40) member B9)
- PURB (purine rich element binding protein B)
- ZFYVE1 (zinc finger FYVE-type containing 1)
- HEPH (hephaestin)
- ID4 (inhibitor of DNA binding 4)
- NXT1 (nuclear transport factor 2 like export factor 1)
- ORMDL2 (ORMDL sphingolipid biosynthesis regulator 2)
- CLN6 (CLN6 transmembrane ER protein)
- NPAS4 (neuronal PAS domain protein 4)
- TBCE (tubulin folding cofactor E)
- PCTP (phosphatidylcholine transfer protein)
- FLAD1 (flavin adenine dinucleotide synthetase 1)
- DAD1 (defender against cell death 1)
- CKAP4 (cytoskeleton associated protein 4)
- SEC23B (SEC23 homolog B, COPII component)
- ORMDL1 (ORMDL sphingolipid biosynthesis regulator 1)
- TPP2 (tripeptidyl peptidase 2)
- ITPR3 (inositol 1,4,5-trisphosphate receptor type 3)
- PCDH8 (protocadherin 8)
- CD52 (CD52 molecule)
- KCNT1 (potassium sodium-activated channel subfamily T member 1)
- SEC63 (SEC63 protein translocation regulator)
- HLA-DPB1 (major histocompatibility complex, class II, DP beta 1)
- CPSF3 (cleavage and polyadenylation specific factor 3)
- IRF1 (interferon regulatory factor 1)
- ATL1 (atlastin GTPase 1)
- H6PD (hexose-6-phosphate dehydrogenase/glucose 1-dehydrogenase)
- IRF2 (interferon regulatory factor 2)
- GET3 (guided entry of tail-anchored proteins factor 3, ATPase)
- TSHB (thyroid stimulating hormone subunit beta)
- RPN1 (ribophorin I)
- SRPRA (SRP receptor subunit alpha)
- TRAC (T cell receptor alpha constant)
